TIPRL (Homo sapiens): relations recorded in MSigDB transcription factor motif sets

TIPRL has its expression controlled by ATF2; ATF3; ATF4; CREB1; ELK1; HNF4A; JUN; SP1.